# ATP-dependent NAD(P)H-hydrate dehydratase activity

Organism: Homo sapiens
Source: Gene Ontology annotations
Aspect: molecular function
Evidence codes: IBA biological aspect of ancestor; IEA electronic annotation; IMP mutant phenotype; TAS traceable author statement

Catalysis of the reaction: (6S)-6beta-hydroxy-1,4,5,6-tetrahydronicotinamide adenine dinucleotide + ATP = ADP + H+ + NAD(P)H + phosphate.

Genes annotated directly (1):
- NAXD (NAD(P)HX dehydratase): enables, IMP PMID:30576410; TAS; IEA; IBA

Identifier: GO:0047453
Synonyms: ATP-dependent H(4)NAD(P)OH dehydratase activity; ATP-dependent H4NAD(P)OH dehydratase activity
Parent terms: is a hydro-lyase activity
